phosphatidylinositol N-acetylglucosaminyltransferase activity
Mus musculus, Gene Ontology annotations

Catalysis of the reaction: UDP-N-acetyl-D-glucosamine + phosphatidylinositol = UDP + N-acetyl-D-glucosaminylphosphatidylinositol.

Identifier: GO:0017176
Parent terms: is a acetylglucosaminyltransferase activity
Aspect: molecular function
Evidence codes: IBA biological aspect of ancestor; IEA electronic annotation; IGI genetic interaction; IMP mutant phenotype; ISO sequence orthology; ISS sequence or structural similarity

Genes annotated directly (4):
- Pigp (phosphatidylinositol glycan anchor biosynthesis, class P): contributes to, ISO PMID:10944123 | enables, IEA
- Pigyl (phosphatidylinositol glycan anchor biosynthesis, class Y-like): contributes to, ISO
- Pigq (phosphatidylinositol glycan anchor biosynthesis, class Q): contributes to, IMP PMID:10373468; IGI with PomBase:SPBC30D10.11 PMID:9729469; IGI with SGD:S000003448 PMID:9729469
- Piga (phosphatidylinositol glycan anchor biosynthesis, class A): enables, IEA; ISS; IBA
